tyrosinemia type II pathway
Homo sapiens, Rat Genome Database Pathway Ontology annotations

Type II tyrosinemia results from defects in the tyrosine aminotransferase (TAT) enzyme that catalyzes the conversion of tyrosine to 4-hydroxyphenylpyruvate in the tyrosine degradation pathway.

Identifier: PW:0001609
Synonyms: oculocutaneous tyrosinemia pathway; tyrosinemia type II disease pathway
Parent terms: is a tyrosinemia pathway
Evidence codes: EXP inferred from experiment

Genes annotated directly: EXP from SMPDB (11):
IL4I1, YARS1, HGD, GOT1, HPD, FARSA, TAT, FAH, PAH, GSTZ1, FARSB
